Organism: Homo sapiens
Source: ChEA3 tissue library, liver
Content: genes co-expressed with the factor in samples of this tissue

Co-expressed genes (300):
TIGD1, INTU, FGF13, UNC80, FAM228B, POU5F2, GADL1, RP1-76C18.1, ADAM32, CCDC122, CCDC169, STK33, AL023806.1, AC008072.1, RP11-484L7.2, ERVW-1, EPPIN, CTD-2554C21.2, CFAP69, TBC1D32, RP11-749H20.3, CCDC30, SHPRH, CCDC144A, CAPS2,
MTRFR, CCDC144BP, CYP46A1, RP11-203I2.2, ADAMTSL3, AP002962.1, NPAP1, NOPCHAP1, OLA1P3, GLB1L3, EFHC1, ZSCAN30, DELEC1, FBXO15, REDIC1, CLN5, RP11-536C10.3, RP11-453N18.1, LHFPL5, ZNF37A, IQCF3, TMEM182, KIAA1328, POTEC, ZC3H11D,
FCRL5, RPL7L1P10, CYB5R4, LCLAT1, CYB5R5, GALR1, KCNV1, RPS4XP5, SPINK9, BMP2KL, IGFL4, LINC02898, TMC2, KIAA0825, CHP2, TMEM236, FRK, DDHD1, SLC14A2, TEX35, DYNAP, RP11-677N16.1, RGMA, EFCAB3, TTC34,
AL596220.1, CCDC125, RP11-9J18.1, RP11-386I23.1, RLIMP1, LRRTM2, GGNBP1, TAS2R30, RP11-74M13.4, RP11-526A4.1, RP11-455G16.1, ZNF670-ZNF695, ZNF429, HELB, PRSS48, SULT1C5P, LDHAL6CP, SUCLG2P4, HTN1, RP11-15J10.8, ZNF493, ZNF562, ATXN3, RGR, NOS1,
SF3A3P1, ZNF519, ANKAR, TAS2R18P, SHC4, ZNF233, CHRM5, ZNF37BP, APOL4, PPP5D1P, OR7A5, SYCP1, B4GALNT2, RP11-1060J15.3, REV3L, ZNF407, MBD5, VPS13B, RP1-37M3.8, AGO3, CTD-2265D6.2, RP11-226E21.4, OMG, MAB21L3, HNRNPA1P54,
C8orf34, ILF2P1, RP5-1063M23.3, CNTLN, AC079807.3, RAB11FIP1P1, RP11-272L13.4, AC004076.7, RP11-216N14.7, ZNF280D, RAB5CP1, ANKUB1, EBLN2, RP11-169L17.3, SHOC1, HTN3, FYTTD1P1, SPEF2, STK3, RP11-420A21.1, RP11-157K17.5, KIR3DX1, PUS7L, PRDM7, RP11-311B14.1,
RPAP2, PCDHA4, BRD7P4, USF3, CSPG4P12, ATP9B, BAZ2B, AC003989.4, ACOT11, ZNF585A, RP11-47I22.4, GOLGB1, MGAT4C, ANKRD20A19P, SLC7A14, SPATA31G1, PGBD2, HMGB1P23, TSHR, RP11-254B13.4, C2orf81, ZNF780A, RPS3P2, KCNJ6, YBX1P3,
RPS2P44, REXO1L1P, PHC3, TET2, FER, SZT2, RP11-95J11.1, TTC7B, PEAK1, PLEKHA5, OR7D2, CCDC90B, RP11-307A17.2, QRSL1P1, CTD-2339M3.1, AIG1P1, AKAP9, LRRC74B, RP11-288K12.1, KPNA5, AC008565.1, AURKAP1, PRDM5, TIMM9P1, SHISA9,
PATE4, CHD9, MCF2L2, ATP5F1AP10, TPM3P1, RP11-176H8.1, USP8, RP11-430H12.2, RP11-631M6.3, OR11A1, RP11-64D22.1, SERTAD4BP, SPATA6L, KIF6, RPL7P11, RP11-108A14.2, RP11-188C12.2, CACYBPP1, BIRC6, TNRC6B, TPRXL, KMT2C, RPL7P25, HSPA8P19, FSIP2,
AC003080.4, AC104978.1, DDX3P1, XKR4, LYST, TBCK, EFCAB5, ZDHHC15, TAS2R15P, SLC9A4, CTCFL, MIPOL1, RP11-1113L8.6, BRD10, ADCY2, ASTN2, HLA-DQA1, PSMD8P1, ADGB, RP11-8L18.2, AL365202.1, RP11-220I1.4, HMGN1P2, ZNF506, FNDC9,
ST8SIA5, CTC-287O8.1, MAGI2, CLLU1, CCDC83, NDUFA8P1, XRN1, KYNU, NIP7P3, FKBP1AP2, MYCBP2, OPRM1, RPL31P20, ZBTB20, CTD-2206N4.4, PTPN2P1, WTIP, DDX50P1, RP1L1, RPL36AP33, ATAD2B, ZNF480, USP33, GCNT1P3, KATNAL2,
SKINT1L, COX6B1P4, RP1-95L4.2, NDUFB4P1, NTRK3, NECTIN4-AS1, RP11-44D5.1, RP11-737O24.3, SOX5, PDZD9, HNRNPA1P29, ALG11, HSPE1P19, ZNF621, CLASP2, SETD2, TSPAN19, PGM5P2, RC3H1, AC004980.9, NOTCH2NLA, HIVEP1, MGAT4EP, RP11-925D8.3, RP11-393I2.2

Transcription factor: ZNF471 (zinc finger protein 471)
